# Set1C/COMPASS complex

Organism: Homo sapiens
Source: miEAA, miRPathDB GO Cellular component mature

microRNAs (5):
- hsa-miR-4758-3p
- hsa-miR-3189-5p
- hsa-miR-654-5p
- hsa-miR-541-3p
- hsa-miR-5699-5p
